Organism: Rattus norvegicus
Source: miEAA, GO Annotations indirect mature

microRNAs (11):
rno-miR-494-3p, rno-miR-30e-5p, rno-miR-24-3p, rno-miR-30a-5p, rno-miR-30c-5p, rno-miR-350, rno-miR-99a-5p, rno-miR-382-5p, rno-miR-290, rno-miR-30b-5p, rno-miR-130a-3p

microRNA set: transmembrane receptor protein serine/threonine kinase signaling pathway (GO:0007178)
